# Increased Memory-Marker NK Cell Number (MP:0013427)

Organism: Mus musculus
Source: Enrichr library KOMP2 Mouse Phenotypes 2022
Set type: genes associated with a phenotype
Resource: https://www.mousephenotype.org/

Genes (9):
Bach2, Sik3, Pepd, Cxcr2, Arpc1b, Gmds, Spink14, Tmem127, Cog6
